focal epilepsy
Caenorhabditis elegans, Alliance of Genome Resources disease annotations

An epilepsy that is characterized by seizures that are preceded by an isolated disturbance of a cerebral function and arise from an epileptic focus, a small portion of the brain that serves as the irritant driving the epileptic response.

Identifier: DOID:2234
Synonyms: abdominal epilepsy; amygdalo-hippocampal epilepsies; Amygdalo-Hippocampal Epilepsy; benign occipital epilepsies; Benign Occipital Epilepsy; Childhood Benign Focal Epilepsy
Parent terms: is a epilepsy
Child terms with annotated genes: familial focal epilepsy with variable foci (3); temporal lobe epilepsy (80); benign epilepsy with centrotemporal spikes (1); frontal lobe epilepsy (5)
Evidence codes: IEA electronic annotation

Associated genes (4):
- K03B8.6 (uncharacterized protein): marker via orthology, IEA based on Mmp9 (Rno)
- zmp-2 (Matrix metalloproteinase-B): marker via orthology, IEA based on Mmp9 (Rno)
- depd-5 (DEP domain-containing protein): implicated via orthology, IEA based on depdc5 (Dre)
- zmp-3 (Matrix metalloproteinase-C): marker via orthology, IEA based on Mmp9 (Rno)

Further genes annotated to more specific terms (87):
- gdh-1 (Glutamate dehydrogenase)
- kcnl-4 (Calmodulin-binding domain-containing protein)
- wrt-4 (Warthog protein 4 N-product)
- grd-11 (GRounDhog (hedgehog-like family))
- gln-6 (glutamine synthetase)
- src-2 (Tyrosine protein-kinase src-2)
- ftt-2 (14-3-3 domain-containing protein;14-3-3-like protein 2)
- hda-1 (Histone deacetylase 1)
- srp-8 (Serpin domain-containing protein)
- nprl-3 (GATOR complex protein NPRL3)
- gln-3 (Glutamine synthetase;glutamine synthetase)
- drag-1 (Repulsive guidance molecule B homolog drag-1)
- pgp-7 (P-GlycoProtein related)
- srp-6 (Serpin domain-containing protein)
- nmr-2 (Ionotropic glutamate receptor C-terminal domain-containing protein;PBPe domain-containing protein)
- tbc-7 (Rab-GAP TBC domain-containing protein;TLDc domain-containing protein)
- let-754 (Adenylate kinase)
- grd-1 (Ground-like domain-containing protein)
- wrt-6 (Warthog protein 6 N-product)
- pgp-14 (P-glycoprotein 14)
- wrt-8 (Warthog protein 8 N-product)
- nsf-1 (Vesicle-fusing ATPase)
- cdc-42 (Cell division control protein 42 homolog)
- gln-2 (putative glutamine synthetase)
- act-2 (Actin-2)
- pgp-9 (P-GlycoProtein related)
- gln-5 (glutamine synthetase)
- act-4 (Actin;Actin-4)
- hog-1 (HintN domain-containing protein)
- npr-7 (G-protein coupled receptors family 1 profile domain-containing protein)
- vdac-1 (putative voltage-dependent anion-selective channel)
- srp-2 (Serpin domain-containing protein)
- pgp-12 (P-GlycoProtein related)
- acr-8 (AcetylCholine Receptor)
- add-2 (Adducin-related protein 2;Class II aldolase/adducin N-terminal domain-containing protein)
- snap-1 (Alpha-soluble NSF attachment protein;C2H2-type domain-containing protein)
- unc-2 (Voltage-dependent calcium channel type A subunit alpha-1)
- pgp-8 (P-GlycoProtein related)
- mgl-2 (G-protein coupled receptors family 3 profile domain-containing protein)
- dbn-1 (DreBriN 1/DreBriN-like (where Drebrin is from Developmentally REgulated BRaIN protein) family homolog)
- C50F2.5 (Tyrosine-protein phosphatase domain-containing protein)
- gex-2 (Cytoplasmic FMR1-interacting protein homolog)
- prkl-1 (LIM zinc-binding domain-containing protein)
- pgp-6 (P-GlycoProtein related)
- pgp-2 (ABC-type xenobiotic transporter)
- nprl-2 (Nitrogen permease regulator 2)
- ZC434.9 (ShKT domain-containing protein)
- wrt-1 (Warthog protein 1 N-product)
- shk-1 (Potassium voltage-gated channel protein shk-1)
- adk-1 (Adenosine kinase)
- pgp-4 (P-GlycoProtein related)
- srp-7 (Serpin domain-containing protein)
- snf-11 (Transporter)
- Y18H1A.9 (Zinc carboxypeptidase A 1)
- npr-6 (G-protein coupled receptors family 1 profile domain-containing protein)
- npr-12 (G-protein coupled receptors family 1 profile domain-containing protein)
- mec-14 (NADP-dependent oxidoreductase domain-containing protein)
- npr-11 (Putative neuropeptide Y receptor 11)
- pgp-1 (Multidrug resistance protein pgp-1)
- src-1 (Tyrosine protein-kinase src-1)
- unc-63 (Acetylcholine receptor subunit alpha-type unc-63)
- slo-2 (RCK N-terminal domain-containing protein)
- pgp-5 (P-GlycoProtein related)
- unc-29 (Acetylcholine receptor subunit beta-type unc-29)
- kcnl-3 (Small conductance calcium-activated potassium channel-like protein 3)
- T06A4.3 (Peptidase M14 domain-containing protein;ShKT domain-containing protein)
- ced-3 (Cell death protein 3 subunit p17)
- dlg-1 (Disks large homolog 1)
- act-1 (Actin-1)
- T06A4.1 (Peptidase M14 domain-containing protein;Zinc carboxypeptidase A 1)
- Y59C2A.1 (Peptidase M14 domain-containing protein)
- W01A8.6 (Peptidase M14 domain-containing protein)
- cal-5 (EF-hand domain-containing protein)
- hda-3 (Histone deacetylase)
- unc-38 (Acetylcholine receptor subunit alpha-type unc-38)
- wrt-7 (Warthog protein 1)
- zyg-8 (Serine/threonine-protein kinase zyg-8)
- unc-47 (Vesicular GABA transporter)
- gln-1 (glutamine synthetase)
- par-5 (14-3-3 domain-containing protein;14-3-3-like protein 1)
- daf-16 (Forkhead box protein O)
- let-363 (Target of rapamycin homolog)
- pgp-3 (Multidrug resistance protein pgp-3)
- add-1 (Adducin-related protein 1;Class II aldolase/adducin N-terminal domain-containing protein)
- grd-2 (Ground-like domain-containing protein)
- kcnl-1 (Calmodulin-binding domain-containing protein)
- suro-1 (Putative carboxypeptidase suro-1)
